Cell type: T helper cell, Kidney
Species: Homo sapiens
Database: CellMarker 2.0
Cell Ontology: CL:0000912
Papers: Single-cell transcriptomes from human kidneys reveal the cellular identity of renal tumors. Science (New York, N.Y.) 2018 (PMID 30093597)
Tissue: Kidney
Condition: normal

Marker genes (6):
- CCR7 (C-C motif chemokine receptor 7): experiment (PMID 30093597)
- CD3D (CD3 delta subunit of T-cell receptor complex): experiment (PMID 30093597)
- CD3E (CD3 epsilon subunit of T-cell receptor complex): experiment (PMID 30093597)
- CD40LG (CD40 ligand): experiment (PMID 30093597)
- IL7R (interleukin 7 receptor): experiment (PMID 30093597)
- TRAC (T cell receptor alpha constant): experiment (PMID 30093597)
